Organism: Caenorhabditis elegans
Source: Alliance of Genome Resources curated wild-type expression

Genes expressed here (2):
- pax-3 (Paired box protein 3 homolog): (embryo Ce, in situ reporter) PMID:26953187
- plx-2 (Plexin-2): (Nematoda Life Stage, in situ reporter) PMID:22197242

Structure: P5/6L
Postembryonic blast cells for ventral cord motorneurons, ventral hypodermis, vulva, male preanal ganglion; ventral hypodermis in L1
Identifier: WBbt:0004416
Parent terms: is a ventral cord blast cell
